G22310AV
Homo sapiens, Enrichr library GlyGen Glycosylated Proteins 2022

Set type: proteins carrying a glycan
Resource: https://www.glygen.org/

Genes (284):
ACE, ACE2, ACP3, ADA2, ADAMDEC1, ADAMTS13, ADAMTSL2, ADGRE5, ADGRF5, ADGRG6, AFM, AFP, AHSG, ALPL, ANGPTL2, ANGPTL4, ANGPTL6, APMAP, APOB, APOD, APOF, APOH, ASAH1, ASGR2, ASPN,
ATRN, AZGP1, B3GNT2, BACE1, BCAM, BCHE, BGN, BTD, BTN1A1, C1QA, C1R, C1RL, C2, C4A, C4B, C4BPA, C4BPB, C9, CA6, CACNA2D1, CALU, CAT, CCL24, CD109, CD27,
CD276, CD36, CD4, CD40LG, CD44, CD48, CD59, CD74, CDH13, CDH5, CDHR5, CEACAM1, CEL, CETP, CFH, CFHR3, CFHR4, CFI, CGA, CGB3, CHL1, CHRDL2, CLU, CNDP1, CNTN3,
CNTN4, COL14A1, COL6A2, COL6A3, CP, CPB2, CPQ, CR1, CRHBP, CSF1R, CSN1S1, CTSC, CTSD, CTSL, DCN, DKK3, DPP4, DSG2, ECM1, EFNB2, EGFR, ENPEP, ENPP2, ENTPD2, EPO,
ESAM, F11, F12, F2, F5, F8, FAM20C, FAP, FBN1, FCGBP, FCN3, FETUB, FGFR1, FGFR4, FN1, FNDC4, FRZB, FSHB, FZD4, GAPDH, GGT1, GLDN, GP1BA, GPLD1, HEG1,
HELQ, HGF, HGFAC, HP, HPX, HRG, HSPG2, HYOU1, ICAM2, IFNAR1, IFNB1, IGF2R, IGFBP3, IL1R2, IL1RN, IL33R, IL4R, IL6ST, ITGA5, ITGB1, ITIH1, ITIH4, JCHAIN, JUP, KLK3,
KLKB1, KNG1, KRT1, LAIR1, LAMA2, LAMA4, LAMB1, LAMC1, LAMP1, LAMP2, LBP, LCAT, LEPR, LGALS3BP, LHB, LOX, LPA, LPL, LRG1, LRP1, LTBP1, LTF, LUM, LYVE1, MAN2B2,
MARCO, MAST1, MDN1, MEGF8, MERTK, MFGE8, MGAM, MMP1, MMRN1, MMRN2, MPO, MRC1, MSLN, NAGA, NAGLU, NAV2, NBL1, NCAM2, NEO1, NRCAM, OIT3, OLFM1, OLFM2, OLFM4, ORM1,
ORM2, OSMR, PAEP, PCDH9, PCYOX1, PECAM1, PIGR, PIK3IP1, PLAT, PLAU, PLG, PLTP, PLXNB1, PLXNB2, PPT1, PROC, PSAP, PTGDS, PTK7, PTPRC, PTPRF, PTPRG, PTPRJ, PTPRK, PTPRM,
PXDN, QSOX1, RELN, RNASE1, ROBO4, SCARB2, SELENOP, SELL, SELP, SEMA4B, SEMA4D, SEMA6A, SERPINA1, SERPINA10, SERPINA3, SERPINA6, SERPINA7, SERPINC1, SERPIND1, SERPINE1, SERPING1, SEZ6L2, SHBG, SIGLEC14, SIGLEC5,
SIGLEC7, SIGLEC8, SLC3A2, SOD3, SORT1, SPARC, SPARCL1, SRGAP1, ST14, ST3GAL1, SVEP1, TEK, TENM1, TF, TGFBR2, TGOLN2, THAP5, THBS1, THPO, TIMP1, TLR2, TNC, TNFRSF11B, TNFRSF21, TNFSF13,
TNXB, TPSAB1, TYRO3, UMOD, VASN, VCAN, VNN1, VTN, VWF
